Organism: Mus musculus
Source: Alliance of Genome Resources disease annotations
Evidence codes: IEA electronic annotation

Associated genes (1):
- Mcm8 (minichromosome maintenance 8 homologous recombination repair factor): implicated via orthology, IEA based on MCM8 (Hsa)

Disease: primary ovarian insufficiency 10
A primary ovarian insufficiency that is characterized by primary amenorrhea, hypergonadotropic ovarian insufficiency, and genomic instability in somatic cells and that has material basis in homozygous mutation in the MCM8 gene on chromosome 20p.
Identifier: DOID:0080867
Synonyms: MCM8-RELATED CONDITION; POF10; premature ovarian failure 10
Parent terms: is a autosomal recessive disease; is a primary ovarian insufficiency
